adult fruitless pMP-a (male) neuron
Drosophila melanogaster, Alliance of Genome Resources curated wild-type expression

Adult male fruitless neuron that develops from neuroblast DM1 (Ren et al., 2016) and has its cell body in the posterior medial protocerebrum (Cachero et al., 2010). There are approximately 33 of these cells per hemisphere (Cachero et al., 2010; Ren et al., 2016).

Identifier: FBbt:00110615
Synonyms: male pMP-a neuron
Parent terms: is a adult fruitless pMP-a neuron; part of male organism

Genes expressed here (1):
- fru (fruitless): (adult stage, in situ reporter) PMID:27618265
